# Menkes disease

Organism: Mus musculus
Source: Rat Genome Database disease ontology annotations
Evidence codes: IAGP association of genotype and phenotype; ISO sequence orthology

An inherited disorder of copper metabolism transmitted as an X-linked trait and characterized by the infantile onset of HYPOTHERMIA, feeding difficulties, hypotonia, SEIZURES, bony deformities, pili torti (twisted hair), and severely impaired intellectual development. Defective copper transport across plasma and endoplasmic reticulum membranes results in copper being unavailable for the synthesis of several copper containing enzymes, including PROTEIN-LYSINE 6-OXIDASE; CERULOPLASMIN; and SUPEROXIDE DISMUTASE. Pathologic changes include defects in arterial elastin, neuronal loss, and gliosis. (From Menkes, Textbook of Child Neurology, 5th ed, p125)

Genes annotated directly (3):
- Cp (ceruloplasmin): ISO from CTD PMID:22243965
- Lox (lysyl oxidase): IAGP from MouseDO; ISO PMID:8638917
- Atp7a (ATPase, copper transporting, alpha polypeptide): IAGP from MouseDO; IAGP PMID:9215672; ISO from OMIM; 6 more | severity, ISO PMID:22074552

Identifier: DOID:1838
Synonyms: congenital hypocupremia; congenital hypocupremias; copper transport disease; kinky hair disease; kinky hair diseases; kinky hair syndrome
Parent terms: is a syndrome; is a hair disease; is a metal metabolism disorder; is a Metabolic Brain Diseases, Inborn; is a X-Linked Intellectual Developmental Disorders
